# TSSK4 (testis specific serine kinase 4)

Organism: Homo sapiens
Source: KEA3, BioGRID 2021 library
Content: binding partners from BioGRID

Interacting proteins (3):
BRWD3, CREB1, TAF1
